Transcription factor: SOX2 (SRY-box transcription factor 2)
Species: Homo sapiens
Database: ChEA3 tissue library, hematopoietic
Content: genes co-expressed with the factor in samples of this tissue

Co-expressed genes (300):
C2CD4C, POU5F1, OTX2, SOX14, DUSP9, EEF1A2, SMIM10L2A, KIF1A, NKX2-2, HOXC13, GPC3, SOX21, COL2A1, EMILIN3, NKX6-1, GBX1, GPC4, PALM3, TMEM59L, LINGO1, KCNS3, SHISA3, CAMSAP3, SALL3, FAM131C,
GSTM3P1, ART5, KCNJ4, PEG10, GPRC5B, SYPL2, DAZL, C1QL4, GOLGA2P7, SMTNL2, CNN2P12, ELOVL2, RP11-746P2.3, PTPRU, SH2D5, GABRA5, NALF2, RP11-178C3.8, HOXD13, VAX2, SLC7A3, SLC26A10P, KISS1R, C1QL1, FA2H,
COL26A1, LHX2, VWA1, RP11-5P18.10, CCNO, GNG13, EFNA2, RPL4, CBS, DPYSL5, BRSK2, PRIMA1, TMEM54, CRYBB3, RP11-713C19.1, RIMS4, SAPCD2, TUBB2B, HS6ST2, B4GALNT4, CD276, SCARF2, KLHL17, FEZF1, EFNB1,
LGR4, PACSIN3, MDK, POU3F2, LGI2, RPRM, UCHL1, ADAM11, ASPNAT, NKX3-2, FOXD3, JAG2, PKM, PLAAT1, PPP4R4, WNK2, HS3ST6, IRS4, HOXA13, AC007325.2, KLRG2, TRIM9, EN2, HOXD12, RP11-472G23.3,
FOXA1, PFN2, CERS1, IRX2-DT, RCOR2, CDX2, PRSS12, PAX2, CACNA2D2, KLHL25, ALX1, TOMM40, EPOP, SMARCA1, B4GALNT3, RP11-364B14.3, DLX5, HSPA12A, ZNF536, PLK1, AEN, HOXD4, RP11-573D15.1, MYO10, CTXN1,
PGRMC1, GBX2, ARHGEF25, PRSS35, FZD9, TLX1, SLC4A11, VPS37D, SYT6, FNDC4, DPYSL4, NLGN2, FBXO2, HSD11B2, UBE2S, PSAT1, ARHGAP36, FOXN4, UBE2SP1, B4GALNT1, ELOVL4, ABCG4, PRR36, PCDHB5, OLFM2,
CLDN3, TUBA1C, SOWAHA, ABCA3, ASIC1, TBCD, CDO1, PRSS3P4, OGDHL, RAC3, MARCKSL1, LPCAT1, COL4A6, ARHGAP39, CBARP, SOX8, SLC6A8, DAB2IP, FGF4, AC009133.23, PDPN, GDF1, MSI1, SALL1, GDI1,
CELSR2, KB-1269D1.8, CCKBR, PDZD4, ATOH1, SHC2, ATP6V0E2, NONO, UBA1, WLS, POU3F3, CDS1, NKX2-4, ERICH5, CDK16, MAPK4, PIANP, SPINDOC, EIF5A, RP11-746P2.5, PCBP4, ANO4, MYC, NOC2L, CKB,
DLX4, FHOD3, POU3F1, NELL2, RP11-357K9.2, LSM4, PRPS1, CMTM4, ZBTB45P2, PPP1R1A, EIF4A1, KLC2, RP11-152F13.10, DBN1, SMIM10L2B, SLC38A5, LMNB2, SRRM3, KIRREL2, CEP170B, SMS, TRAP1, FGFR1, FTH1P19, SPTBN2,
CAMKV, EMD, SCRN1, TENM3, CDC20, PLCG1, KCTD8, NXPH4, LLGL1, CASKIN1, UBL4A, SAE1, COX5A, CARM1, PSMD3, PTMS, IGFBPL1, PTPRF, RTN4RL1, MYADML2, ZNF664, TEAD2, RP11-328P23.2, SENP3, STIP1,
AC009336.19, WSCD1, APBB1, FBLN1, DAG1, BHLHA9, NRARP, NSMF, SNCB, NR2F6, FIGNL2, DMRTA2, MARK1, LSR, GPR37, PSRC1, NUDT11, NPTX1, NACC1, NGEF, CTB-50L17.10, TUBB4A, OTOS, IQCJ-SCHIP1, TMSB15A,
RTN4RL2, PGAM1, TBC1D16, NT5DC2, DHFR, CPNE7, KCNG3, LBX1, CTC-830E23.1, AGRN, HOXC11, CTD-2319I12.3, SCRIB, ARHGEF16, FOXE1, TUB, ITM2A, CALM3, GLB1L2, SNX12, TMEM278, CRMP1, JPT2, FKBP4, CCNB1
